GO term: P-type transmembrane transporter activity
Species: Drosophila melanogaster
Database: Gene Ontology annotations
Description: Primary active transporter that auto-phosphorylates (hence P) at a key conserved aspartate residue, generating a conformational change that allows transport of the substrate. Hydrolysis of the phosphorylated Asp residue, catalyzed by the actuator (A) domain, results in another state with occluded substrates. Upon dissociation of Mg2+ and Pi, the enzyme reverts to the initial state, in which the counter-transported substrate is released into the cytosol.
Identifier: GO:0140358
Synonyms: E1-E2 ATPase; P-type ATPase
Parent terms: is a ATPase-coupled transmembrane transporter activity
Child terms with annotated genes: P-type ion transporter activity (8)
Aspect: molecular function
Evidence codes: IEA electronic annotation

Genes annotated directly (2):
- anne (anne boleyn): enables, IEA
- CG6230 (uncharacterized protein): enables, IEA

Further genes annotated to more specific terms (7):
JYalpha SPoCk l(2)k05819 SERCA Atpalpha PMCA ATP7
